Organism: Mus musculus
Source: miEAA, miRTarBase mature

microRNAs (1):
mmu-miR-124-3p

microRNA set: Sycp1
